Organism: Saccharomyces cerevisiae S288C
Source: Gene Ontology annotations
Aspect: molecular function
Evidence codes: IDA direct assay

Genes annotated directly (2):
- ARG82 (inositol polyphosphate multikinase): enables, IDA PMID:11311242
- KCS1 (inositol polyphosphate kinase KCS1): enables, IDA PMID:10827188

GO term: inositol-1,3,4,5,6-pentakisphosphate kinase activity
Catalysis of the reaction: ATP + 1D-myo-inositol 1,3,4,5,6-pentakisphosphate = ADP + diphospho-1D-myo-inositol tetrakisphosphate. The isomeric configuration of diphospho-1D-myo-inositol tetrakisphosphate is unknown.
Identifier: GO:0000827
Parent terms: is a phosphotransferase activity, phosphate group as acceptor; is a inositol phosphate kinase activity
